PD224998
Homo sapiens, Probes & Drugs

Targets (4):
- REP: covalent; biochemical pActivity 8.04
- CTSS (cathepsin S): biochemical pActivity 6.4
- CTSL (cathepsin L): biochemical pActivity 6.33
- CTSB (cathepsin B): biochemical pActivity 4.75
